Phenotype: viability: decreased (nocodazole)
Species: Saccharomyces cerevisiae S288C
Database: Saccharomyces Genome Database phenotype annotations
Parent terms: is a viability: decreased

Genes whose perturbation gives this phenotype (1):
- BUB1 (protein kinase BUB1): null, classical genetics, cells incubated with nocodozole and washed at different times, then plated on YPD to assess viabilit PMID:21298086
